Kdm6b (KDM1 lysine (K)-specific demethylase 6B)
Mus musculus, TransmiR v3, ChIP-seq

Level 1: binding at a predicted promoter (45):
- mmu-let-7a-2
- mmu-let-7b
- mmu-let-7c-1
- mmu-let-7c-2
- mmu-mir-100
- mmu-mir-101c
- mmu-mir-103-1
- mmu-mir-12180
- mmu-mir-12185
- mmu-mir-12186
- mmu-mir-12191
- mmu-mir-12197
- mmu-mir-12204
- mmu-mir-125b-1
- mmu-mir-138-2
- mmu-mir-1930
- mmu-mir-1942
- mmu-mir-1946b
- mmu-mir-1970c
- mmu-mir-204
- mmu-mir-3075
- mmu-mir-3083b
- mmu-mir-3089
- mmu-mir-346
- mmu-mir-484
- mmu-mir-5113
- mmu-mir-5621
- mmu-mir-5627
- mmu-mir-6236
- mmu-mir-6380
- mmu-mir-6390
- mmu-mir-6398
- mmu-mir-6956
- mmu-mir-702
- mmu-mir-7048
- mmu-mir-7060
- mmu-mir-7085
- mmu-mir-709
- mmu-mir-7211
- mmu-mir-7653
- mmu-mir-8102
- mmu-mir-8103
- mmu-mir-8120
- mmu-mir-99a
- mmu-mir-9b-2

Level 2: binding at a promoter supported by high-throughput data (113):
- mmu-mir-7008
- mmu-mir-33
- mmu-mir-7089
- mmu-mir-664
- mmu-mir-7083
- mmu-mir-7665
- mmu-mir-8118
- mmu-mir-5116
- mmu-mir-693
- mmu-mir-92b
- mmu-mir-7049
- mmu-mir-324
- mmu-mir-6934
- mmu-mir-7043
- mmu-mir-5616
- mmu-mir-7003
- mmu-mir-1249
- mmu-mir-339
- mmu-mir-7020
- mmu-mir-7647
- mmu-let-7d
- mmu-mir-7662
- mmu-mir-6541
- mmu-mir-6904
- mmu-mir-6965
- mmu-mir-7000
- mmu-mir-704
- mmu-mir-1938
- mmu-mir-6970
- mmu-mir-6930
- mmu-mir-7021
- mmu-mir-5134
- mmu-mir-6910
- mmu-mir-219b
- mmu-mir-3474
- mmu-mir-148b
- mmu-mir-22
- mmu-mir-30d
- mmu-mir-210
- mmu-mir-5617
- mmu-mir-7116
- mmu-mir-3535
- mmu-mir-7041
- mmu-mir-7061
- mmu-mir-6967-2
- mmu-mir-7024
- mmu-mir-3572
- mmu-mir-6990
- mmu-mir-744
- mmu-mir-6407
- mmu-mir-7054
- mmu-mir-343
- mmu-mir-3082
- mmu-mir-8106
- mmu-mir-6908
- mmu-mir-5100
- mmu-mir-7009
- mmu-mir-6418
- mmu-mir-705
- mmu-mir-6922
- mmu-mir-1198
- mmu-mir-6911
- mmu-mir-1982
- mmu-mir-7042
- mmu-mir-7026
- mmu-mir-8098
- mmu-mir-6392
- mmu-mir-3091
- mmu-mir-491
- mmu-mir-3101
- mmu-mir-6921
- mmu-mir-7038
- mmu-mir-6967-1
- mmu-mir-5133
- mmu-mir-6971
- mmu-mir-7650
- mmu-mir-6769b
- mmu-mir-3084-1
- mmu-mir-7074
- mmu-mir-6403
- mmu-mir-6954
- mmu-mir-5131
- mmu-mir-7115
- mmu-mir-6929
- mmu-mir-5623
- mmu-mir-7018
- mmu-mir-6913
- mmu-mir-7045
- mmu-mir-707
- mmu-mir-9-2
- mmu-mir-1949
- mmu-mir-6943
- mmu-let-7f-1
- mmu-mir-8112
- mmu-mir-8093
- mmu-mir-7031
- mmu-mir-32
- mmu-mir-5123
- mmu-mir-6931
- mmu-mir-7071
- mmu-mir-193a
- mmu-mir-8101
- mmu-mir-5618
- mmu-mir-877
- mmu-mir-7236
- mmu-mir-7036b
- mmu-mir-7053
- mmu-let-7a-1
- mmu-mir-6960
- mmu-mir-6959
- mmu-mir-101b
- mmu-mir-7082
- mmu-mir-6928
